Structure: endocrine pancreas
Species: Mus musculus
Database: Alliance of Genome Resources curated wild-type expression
Identifier: EMAPA:35305
Parent terms: is a endocrine gland; part of pancreas
Child terms with annotated genes: islets of Langerhans (179)
Aspect: anatomical structure

Genes expressed here (34):
- H1f0 (H1.0 linker histone): (TS23, immunohistochemistry) PMID:28766996
- Ghrl (ghrelin): (TS27, immunohistochemistry) PMID:22434868; (TS23, immunohistochemistry) PMID:22434868
- Dmd (dystrophin, muscular dystrophy): (TS28, knock-in reporter) PMID:9626497
- Tle3 (transducin-like enhancer of split 3): (TS28, immunohistochemistry) PMID:22434868; (TS23, immunohistochemistry) PMID:22434868; 1 more
- H1f10 (H1.10 linker histone): (TS23, immunohistochemistry) PMID:28766996
- Maf (MAF bZIP transcription factor): (TS25, RNA in situ) PMID:16580660; (TS28, immunohistochemistry) PMID:16580660
- Nes (nestin): (TS28, immunohistochemistry) PMID:17366624
- Pdx1 (pancreatic and duodenal homeobox 1): (TS28, immunohistochemistry) PMID:22434868; (TS28, immunohistochemistry) PMID:11960711; 3 more
- Nkx6-1 (NK6 homeobox 1): (TS28, immunohistochemistry) PMID:22434868; (TS28, immunohistochemistry) PMID:16580660; 3 more
- Arf6 (ARF GTPase 6): (TS28, RNA in situ) PMID:21069828; (TS27, RNA in situ) PMID:21069828
- Isl1 (ISL1 transcription factor, LIM/homeodomain): (TS28, immunohistochemistry) PMID:11960711; (TS27, immunohistochemistry) PMID:11960711
- Tgfbr2 (transforming growth factor, beta receptor II): (TS23, immunohistochemistry) PMID:9879710; (TS24, immunohistochemistry) PMID:9879710
- Slc2a2 (solute carrier family 2 (facilitated glucose transporter), member 2): (TS26, immunohistochemistry) PMID:12921743; (TS23, immunohistochemistry) PMID:16580660
- Jag2 (jagged 2): (TS26, RNA in situ) PMID:14651921
- Hnf4a (hepatic nuclear factor 4, alpha): (TS28, immunohistochemistry) PMID:17996499
- Tshz1 (teashirt zinc finger family member 1): (TS26, knock-in reporter) PMID:25918232; (TS23, knock-in reporter) PMID:25918232
- Pygo2 (pygopus 2): (TS23, immunohistochemistry) PMID:18452912
- Neurog3 (neurogenin 3): (TS23, immunohistochemistry) PMID:18199433; (TS27, immunohistochemistry) PMID:11960711
- Ppy (pancreatic polypeptide): (TS26, immunohistochemistry) PMID:18452912; (TS28, immunohistochemistry) PMID:17996499; 3 more
- Mki67 (antigen identified by monoclonal antibody Ki 67): (TS23, immunohistochemistry) PMID:16580660; (TS28, immunohistochemistry) PMID:16580660
- Sst (somatostatin): (TS28, immunohistochemistry) PMID:17996499; (TS26, immunohistochemistry) PMID:18452912; 5 more
- Ins2 (insulin II): (TS23, immunohistochemistry) PMID:16580660; (TS23, immunohistochemistry) PMID:20170518; 18 more
- Tgfbr1 (transforming growth factor, beta receptor I): (TS23, immunohistochemistry) PMID:9879710; (TS24, immunohistochemistry) PMID:9879710
- Axin2 (axin 2): (TS26, knock-in reporter) PMID:18452912
- C2cd4c (C2 calcium-dependent domain containing 4C): (TS26, knock-in reporter) PMID:27349930
- Syp (synaptophysin): (TS23, immunohistochemistry) PMID:16580660
- Cdh1 (cadherin 1): (TS27, immunohistochemistry) PMID:22434868; (TS23, immunohistochemistry) PMID:22434868
- Gcg (glucagon): (TS25, immunohistochemistry) PMID:16580660; (TS23, immunohistochemistry) PMID:22434868; 13 more
- Tle5 (TLE family member 5, transcriptional modulator): (TS23, immunohistochemistry) PMID:22434868
- Mafa (MAF bZIP transcription factor A): (TS23, immunohistochemistry) PMID:16580660; (TS28, immunohistochemistry) PMID:16580660; 1 more
- Ins1 (insulin I): (TS25, immunohistochemistry) PMID:21305342; (TS25, immunohistochemistry) PMID:16580660; 18 more
- Neurod1 (neurogenic differentiation 1): (TS23, RNA in situ) PMID:10677506
- Pax6 (paired box 6): (TS23, immunohistochemistry) PMID:16580660
- Mafb (MAF bZIP transcription factor B): (TS23, immunohistochemistry) PMID:16580660; (TS28, immunohistochemistry) PMID:16580660

Further genes annotated to more specific terms (151):
Abcc8, Abcf1, Abhd2, Acvrl1, Adam10, Adam17, Adam9, Adamts5, Adgre5, Adipor2, Agtr1a, Agtr2, Ambp, Amy1, Anks4b, Arg1, Arx, Atxn3, Atxn7, Betalinc1, C2cd4a, C2cd4b, Cacna1c, Capn7, Cdh2,
Cdh4, Cdkn1a, Cdkn1c, Cldn7, Clec16a, Clu, Crabp2, Creb3l1, Cryba2, Dusp1, Erbb4, Extl3, F11r, Fam246a, Fh1, Foxa1, Foxa2, Foxd3, Fto, Fzd1, G6pc2, Gast, Gba1, Glb1l2, Gpx3,
Grb10, Grb14, Grb7, Grk5, Gsk3b, Habp2, Hepacam2, Hhex, Hhip, Hnf4g, Hsp90b1, Hspa5, Hspg2, Ica1, Ihh, Insrr, Ipo11, Irx2, Itln1, Jag1, Lats2, Lmbr1l, Lmo4, Map7, Mapkapk2,
Mir7-1, Mir7-2, Mlxipl, Mmd2, Mtmr2, Myt1, Ndrg2, Nfil3, Nkx2-2, Nkx2-3, Nr2f6, Nr6a1, Onecut1, Onecut2, P2rx1, Pamr1, Pax4, Pcsk2, Phpt1, Pkd2, Pou3f4, Ppm1f, Ppm1g, Ptf1a, Ptprn2,
Rbp1, Rbp4, Rbpjl, Reg3d, Rfx6, Rgs11, Rgs4, Rnf40, Rpgrip1l, Scpep1, Sel1l, Sema5a, Sfrp1, Sfrp5, Skint1, Slc38a5, Slc40a1, Slc7a8, Slc9a6, Slu7, Snai2, Sod1, Sox10, Sox11, Sox12,
Sox13, Sox15, Sox2, Sox4, Sox9, Srsf10, Ssbp3, St14, St18, Sytl4, Tbx2, Tbx3, Tcf19, Tekt2, Tfam, Tjp1, Tle1, Tle6, Tmeff2, Tub, Uchl1, Ucn3, Ush1c, Vegfa, Vim,
Wdr83
